hsa-miR-663b
Homo sapiens, Harmonizome dataset TargetScan Predicted Conserved microRNA Targets

Link: http://www.targetscan.org/cgi-bin/targetscan/vert_70/targetscan.cgi?mirg=hsa-miR-663b
Set type: microRNA
Association: target gene-microRNA associations predicted using conserved miRNA seed sequences
Measurement: association by computational motif search

Genes (135):
- SPARC (secreted protein acidic and cysteine rich)
- MYO19 (myosin XIX)
- RNF123 (ring finger protein 123)
- SHARPIN (SHANK associated RH domain interactor)
- HM13 (histocompatibility minor 13)
- CLDN2 (claudin 2)
- CC2D1A (coiled-coil and C2 domain containing 1A)
- TTC23 (tetratricopeptide repeat domain 23)
- STXBP5L (syntaxin binding protein 5L)
- POLDIP2 (DNA polymerase delta interacting protein 2)
- TSKU (tsukushi, small leucine rich proteoglycan)
- MAP7D1 (MAP7 domain containing 1)
- FOXA2 (forkhead box A2)
- CFAP263 (cilia and flagella associated protein 263)
- FAM53C (family with sequence similarity 53 member C)
- PPP2R5D (protein phosphatase 2 regulatory subunit B'delta)
- BAHD1 (bromo adjacent homology domain containing 1)
- SLC12A8 (solute carrier family 12 member 8)
- STAT5B (signal transducer and activator of transcription 5B)
- GBF1 (golgi brefeldin A resistant guanine nucleotide exchange factor 1)
- ERF (ETS2 repressor factor)
- TUSC2 (tumor suppressor 2, mitochondrial calcium regulator)
- NRP2 (neuropilin 2)
- TP53RK (TP53 regulating kinase)
- GNS (glucosamine (N-acetyl)-6-sulfatase)
- MLXIP (MLX interacting protein)
- CALU (calumenin)
- HAP1 (huntingtin associated protein 1)
- SYNGR3 (synaptogyrin 3)
- CIC (capicua transcriptional repressor)
- EPHA10 (EPH receptor A10)
- FAM131A (family with sequence similarity 131 member A)
- PGAP3 (post-GPI attachment to proteins phospholipase 3)
- WIZ (WIZ zinc finger)
- VCP (valosin containing protein)
- NUAK2 (NUAK family kinase 2)
- CNNM1 (cyclin and CBS domain divalent metal cation transport mediator 1)
- SENP5 (SUMO specific peptidase 5)
- GPIHBP1 (glycosylphosphatidylinositol anchored high density lipoprotein binding protein 1)
- MYO1C (myosin IC)
- DLG4 (discs large MAGUK scaffold protein 4)
- WNT2 (Wnt family member 2)
- DPF2 (double PHD fingers 2)
- SHROOM2 (shroom family member 2)
- MN1 (MN1 proto-oncogene, transcriptional regulator)
- NMNAT2 (nicotinamide nucleotide adenylyltransferase 2)
- ZNF282 (zinc finger protein 282)
- CD34 (CD34 molecule)
- CABP7 (calcium binding protein 7)
- SHISA5 (shisa family member 5)
- SOX12 (SRY-box transcription factor 12)
- CUX1 (cut like homeobox 1)
- ZNF436 (zinc finger protein 436)
- VCPIP1 (valosin containing protein interacting protein 1)
- VPS13D (vacuolar protein sorting 13 homolog D)
- TNPO1 (transportin 1)
- USP47 (ubiquitin specific peptidase 47)
- H2AX (H2A.X variant histone)
- SBK1 (SH3 domain binding kinase 1)
- H4C13 (H4 clustered histone 13)
- DUSP3 (dual specificity phosphatase 3)
- MAP3K9 (mitogen-activated protein kinase kinase kinase 9)
- DCX (doublecortin)
- STX1B (syntaxin 1B)
- ATOSB (atos homolog B)
- MAP6 (microtubule associated protein 6)
- RBM23 (RNA binding motif protein 23)
- PDPK1 (3-phosphoinositide dependent protein kinase 1)
- ADGRL1 (adhesion G protein-coupled receptor L1)
- RNF121 (ring finger protein 121)
- SH3PXD2A (SH3 and PX domains 2A)
- NFASC (neurofascin)
- GIT1 (GIT ArfGAP 1)
- XKR7 (XK related 7)
- RHOBTB2 (Rho related BTB domain containing 2)
- TCTA (T cell leukemia translocation altered)
- KSR2 (kinase suppressor of ras 2)
- TRIP10 (thyroid hormone receptor interactor 10)
- PKP3 (plakophilin 3)
- QTMAN (queuosine-tRNA mannosyltransferase)
- PRELID2 (PRELI domain containing 2)
- GNAI2 (G protein subunit alpha i2)
- SCN2B (sodium voltage-gated channel beta subunit 2)
- TMEM127 (transmembrane protein 127)
- SHANK2 (SH3 and multiple ankyrin repeat domains 2)
- USP37 (ubiquitin specific peptidase 37)
- PDGFRA (platelet derived growth factor receptor alpha)
- SMC1A (structural maintenance of chromosomes 1A)
- PTER (phosphotriesterase related)
- DIO1 (iodothyronine deiodinase 1)
- NKPD1 (NTPase KAP family P-loop domain containing 1)
- LIN28A (lin-28 RNA binding posttranscriptional regulator A)
- DCLK1 (doublecortin like kinase 1)
- CBX5 (chromobox 5)
- CHD5 (chromodomain helicase DNA binding protein 5)
- CLCF1 (cardiotrophin like cytokine factor 1)
- CCND2 (cyclin D2)
- ATP8B2 (ATPase phospholipid transporting 8B2)
- FAM229A (family with sequence similarity 229 member A)
- MET (MET proto-oncogene, receptor tyrosine kinase)
- ACSL4 (acyl-CoA synthetase long chain family member 4)
- TAOK1 (TAO kinase 1)
- ZCCHC24 (zinc finger CCHC-type containing 24)
- KCMF1 (potassium channel modulatory factor 1)
- KDM6B (lysine demethylase 6B)
- SLC11A2 (solute carrier family 11 member 2)
- STK40 (serine/threonine kinase 40)
- SAMD12 (sterile alpha motif domain containing 12)
- USH1G (USH1 protein network component sans)
- ATXN7L3 (ataxin 7 like 3)
- SFTPC (surfactant protein C)
- MTMR3 (myotubularin related protein 3)
- S100A9 (S100 calcium binding protein A9)
- KCTD15 (potassium channel tetramerization domain containing 15)
- NRIP1 (nuclear receptor interacting protein 1)
- ATXN1 (ataxin 1)
- IHH (Indian hedgehog signaling molecule)
- PGM3 (phosphoglucomutase 3)
- MARCHF9 (membrane associated ring-CH-type finger 9)
- LIMD1 (LIM domain containing 1)
- TMUB2 (transmembrane and ubiquitin like domain containing 2)
- NOL4L (nucleolar protein 4 like)
- TNRC6A (trinucleotide repeat containing adaptor 6A)
- DUSP8 (dual specificity phosphatase 8)
- PCARE (photoreceptor cilium actin regulator)
- SIPA1L3 (signal induced proliferation associated 1 like 3)
- ATG7 (autophagy related 7)
- ITGB3 (integrin subunit beta 3)
- ERC1 (ELKS/RAB6-interacting/CAST family member 1)
- PLEKHM3 (pleckstrin homology domain containing M3)
- CLCN5 (Cl-/H+ antiporter 5)
- CREBZF (CREB/ATF bZIP transcription factor)
- SYNGAP1 (synaptic Ras GTPase activating protein 1)
- AMOTL1 (angiomotin like 1)
- IKZF4 (IKAROS family zinc finger 4)
